inositol-1,3,4,5,6-pentakisphosphate 2-kinase activity
Gallus gallus, Gene Ontology annotations

Catalysis of the reaction: 1D-myo-inositol 1,3,4,5,6-pentakisphosphate + ATP = 1D-myo-inositol hexakisphosphate + ADP + H+.

Identifier: GO:0035299
Synonyms: inositol pentakisphosphate 2-kinase activity
Parent terms: is a inositol pentakisphosphate kinase activity
Aspect: molecular function
Evidence codes: IBA biological aspect of ancestor; IEA electronic annotation

Genes annotated directly (1):
- IPPK (inositol-pentakisphosphate 2-kinase): enables, IEA; IBA
